Organism: Homo sapiens
Source: Harmonizome dataset HuGE Navigator Gene-Phenotype Associations
Set type: phenotype
Association: gene-phenotype associations by automated GWAS curation
Measurement: genetic association by text-mining

Genes (13):
IL1A, CLDN1, HLA-DMB, HLA-DQB1, ACE, IL10, GSTM1, IFNG, HLA-DMA, HLA-DQA1, GSTP1, GSTT1, FLG

Gene set: Dermatitis, Contact
